# Larsen syndrome

Organism: Homo sapiens
Source: Enrichr library Rare Diseases AutoRIF Gene Lists
Set type: genes associated with a disease
Resource: https://amp.pharm.mssm.edu/geneshot/

Genes (27):
- FLNB (filamin B)
- C2 (complement C2)
- CANT1 (calcium activated nucleotidase 1)
- F13A1 (coagulation factor XIII A chain)
- VIT (vitrin)
- B4GALT7 (beta-1,4-galactosyltransferase 7)
- SCT (secretin)
- KY (kyphoscoliosis peptidase)
- LAT (linker for activation of T cells)
- COL7A1 (collagen type VII alpha 1 chain)
- C7 (complement C7)
- C6 (complement C6)
- CLPS (colipase)
- HP (haptoglobin)
- TGFBR2 (transforming growth factor beta receptor 2)
- CAST (calpastatin)
- P3H2 (prolyl 3-hydroxylase 2)
- CHST3 (carbohydrate sulfotransferase 3)
- IVD (isovaleryl-CoA dehydrogenase)
- C5 (complement C5)
- SCD (stearoyl-CoA desaturase)
- RUNX2 (RUNX family transcription factor 2)
- GDNF (glial cell derived neurotrophic factor)
- COIL (coilin)
- COL2A1 (collagen type II alpha 1 chain)
- OFD1 (OFD1 centriole and centriolar satellite protein)
- C3 (complement C3)
